Organism: Homo sapiens
Source: Harmonizome dataset CTD Gene-Disease Associations
Set type: disease
Association: gene-disease associations by manual literature curation
Measurement: association by literature curation

Genes (47):
- PKD1 (polycystin 1, transient receptor potential channel interacting)
- CD151 (CD151 molecule (Raph blood group))
- ATP5F1D (ATP synthase F1 subunit delta)
- LSP1 (lymphocyte specific protein 1)
- CEACAM3 (CEA cell adhesion molecule 3)
- WNT5A (Wnt family member 5A)
- PRL (prolactin)
- ENC1 (ectodermal-neural cortex 1)
- SLC10A1 (solute carrier family 10 member 1)
- PKNOX2 (PBX/knotted 1 homeobox 2)
- FAS (Fas cell surface death receptor)
- PDCD6 (programmed cell death 6)
- CALR (calreticulin)
- KRT8 (keratin 8)
- HSP90B1 (heat shock protein 90 beta family member 1)
- TCF21 (transcription factor 21)
- CRYAB (crystallin alpha B)
- SEPTIN4 (septin 4)
- GSTM3 (glutathione S-transferase mu 3)
- GSTP1 (glutathione S-transferase pi 1)
- PBX2 (PBX homeobox 2)
- IL6 (interleukin 6)
- ESPN (espin)
- TRIM28 (tripartite motif containing 28)
- COL5A3 (collagen type V alpha 3 chain)
- CD81 (CD81 molecule)
- IGFBP3 (insulin like growth factor binding protein 3)
- SLC12A1 (solute carrier family 12 member 1)
- NGEF (neuronal guanine nucleotide exchange factor)
- SRC (SRC proto-oncogene, non-receptor tyrosine kinase)
- NRTN (neurturin)
- PKP2 (plakophilin 2)
- NID2 (nidogen 2)
- CGREF1 (cell growth regulator with EF-hand domain 1)
- SLC13A2 (solute carrier family 13 member 2)
- PTEN (phosphatase and tensin homolog)
- CD4 (CD4 molecule)
- ST3GAL1 (ST3 beta-galactoside alpha-2,3-sialyltransferase 1)
- CCND1 (cyclin D1)
- DUSP1 (dual specificity phosphatase 1)
- CDK5 (cyclin dependent kinase 5)
- HIGD1A (HIG1 hypoxia inducible domain family member 1A)
- TH (tyrosine hydroxylase)
- NME2 (NME/NM23 nucleoside diphosphate kinase 2)
- LOXL1 (lysyl oxidase like 1)
- COX5A (cytochrome c oxidase subunit 5A)
- CAMK4 (calcium/calmodulin dependent protein kinase IV)

Set: Cysts
Link: http://ctdbase.org/detail.go?type=disease&acc=MESH:D003560
